GO term: histone methyltransferase complex
Species: Xenopus tropicalis
Database: Gene Ontology annotations
Description: A multimeric complex that is able to catalyze the addition of methyl groups to histone proteins.
Identifier: GO:0035097
Parent terms: is a methyltransferase complex; is a nuclear protein-containing complex; part of nucleoplasm
Child terms with annotated genes: ESC/E(Z) complex (8); MLL1/2 complex (8); MLL3/4 complex (6); Set1C/COMPASS complex (9)
Aspect: cellular component
Evidence codes: IBA biological aspect of ancestor; IEA electronic annotation

Genes annotated directly (2):
- kmt2a (lysine methyltransferase 2A): part of, IEA; IBA
- wdr5 (WD repeat domain 5): part of, IEA

Genes annotated directly: part of, IBA (5):
hcfc2 ncoa6 men1 kmt2b hcfc1

Further genes annotated to more specific terms (28):
chd8, ash2l, prpf31, wdr82, dydc1, kdm6b, rbbp7, setd1b, kmt2d, mcrs1, paxip1, rbbp4, kmt2c, dpy30, rbbp5, phf20, aebp2, kdm6a, ezh2, pagr1, suz12, phf19, bacc1, eed, ezh1,
tex10, cxxc1, setd1a
